Relations of Homo sapiens SRD5A1 in curated interaction databases, through Pathway Commons

SRD5A1 interacts with ACTBL2 (IntAct/BioGRID) [PMID 28514442, 33961781]; CCNDBP1 (IntAct) [PMID 31515488]; CUL7 (BioGRID) [PMID 31343991]; ELAVL1 (BioGRID) [PMID 19322201]; MAX (BIND) [PMID 12808131]; MYC (BIND) [PMID 12808131]; TAF1 (BIND) [PMID 12808131]; TRIM25 (BioGRID) [PMID 29117863].